Gene set: tacc2
Organism: Homo sapiens
Source: Harmonizome dataset GeneRIF Biological Term Annotations
Set type: biological term
Association: gene-biological term associations from literature-supported statements describing functions of genes
Measurement: association by literature curation
transforming, acidic coiled-coil containing protein 2. Transforming acidic coiled-coil proteins are a conserved family of centrosome- and microtubule-interacting proteins that are implicated in cancer. This gene encodes a protein that concentrates at centrosomes throughout the cell cycle. This gene lies within a chromosomal region associated with tumorigenesis. Expression of this gene is induced by erythropoietin and is thought to affect the progression of breast tumors. Several transcript variants encoding different isoforms have been found for this gene. [provided by RefSeq, Jul 2008] (NCBI Entrez Gene Database, 10579)

Genes (5):
- TACC2 (transforming acidic coiled-coil containing protein 2)
- FLT3 (fms related receptor tyrosine kinase 3)
- IRX2 (iroquois homeobox 2)
- TTK (TTK protein kinase)
- AR (androgen receptor)
